GO term: integrin alpha6-beta4 complex
Species: Rattus norvegicus
Database: Gene Ontology annotations
Description: An integrin complex that comprises one alpha6 subunit and one beta4 subunit.
Identifier: GO:0034676
Synonyms: alpha6-beta4 integrin complex
Parent terms: is a integrin complex
Aspect: cellular component
Evidence codes: IDA direct assay

Genes annotated directly (1):
- Itga6 (integrin subunit alpha 6): part of, IDA PMID:13130099
